Organism: Homo sapiens
Source: Enrichr library GO Molecular Function 2026
Set type: genes annotated to a Gene Ontology molecular function
Resource: http://www.geneontology.org/

Genes (32):
ARRB1, ATAT1, ATF2, BAZ1A, BLOC1S1, BRCA2, CLOCK, CREBBP, EP300, ESCO1, ESCO2, GTF2B, HAT1, KAT14, KAT2A, KAT2B, KAT5, KAT6A, KAT6B, KAT7, KAT8, MCM3AP, NAA50, NAA60, NAT8,
NCOA3, PHF10, TADA2A, TAF1, TAF10, TAF1L, TAF9

Gene list: Protein-lysine-acetyltransferase Activity (GO:0061733)
